GO term: RNA 2',3'-cyclic phosphatase activity
Species: Gallus gallus
Database: Gene Ontology annotations
Description: Catalysis of the reaction: a 3'-end 2',3'-cyclophospho-ribonucleotide-RNA + 2 H2O = a 3'-end ribonucleotide-RNA + phosphate + H+.
Identifier: GO:0160272
Parent terms: is a phosphatase activity; is a catalytic activity, acting on RNA
Aspect: molecular function
Evidence codes: IBA biological aspect of ancestor; IEA electronic annotation

Genes annotated directly (1):
- ANGEL2 (angel homolog 2): enables, IBA; IEA
